TBA (M153)
Homo sapiens, Blood transcription modules (Li and others, 2014)

Genes (16):
AEBP2 C1D C2orf69 CCNC NRAS PHTF2 PIK3C2A RANBP6 RAP2C RNF6 SEC23A SGTB SP3 SRP9 TCF12 TVP23B
